cardiac ventricle development
Homo sapiens, Harmonizome dataset GO Biological Process Annotations 2023

The process whose specific outcome is the progression of a cardiac ventricle over time, from its formation to the mature structure. A cardiac ventricle receives blood from a cardiac atrium and pumps it out of the heart. (Gene Ontology, GO_0003231)

Link: http://amigo.geneontology.org/amigo/term/GO_0003231
Set type: biological process
Association: gene-biological process associations from curated gene annotations
Measurement: association by literature curation

Genes (20):
PDE2A HEYL NOTCH1 GATA3 STRA6 HEY1 HES1 MDM4 GATA4 SALL1 HECTD1 ENG TMEM65 DLL4 SCN5A HEY2 TBX5 GJA5 DAND5 MATR3
